# Diastasis recti

Organism: Homo sapiens
Source: Enrichr library DisGeNET
Set type: genes associated with a disease
Resource: https://www.disgenet.org

Genes (20):
CDKN1C NSD1 GPC3 GNPTAB IGF2 KCNQ1 ICR1 CHST14 GPC4 PORCN EZH2 SHPK H19-ICR COLEC11 B3GLCT H19 KCNQ1OT1 MASP1 SPECC1L COLEC10
